Disease: nemaline myopathy 5C, autosomal dominant
Species: Homo sapiens
Database: GenCC gene-disease validity submissions
Identifier: MONDO:0957284

Genes (1):
- TNNT1 (troponin T1, slow skeletal type): limited (autosomal dominant, Ambry Genetics); limited (autosomal dominant, Labcorp Genetics (formerly Invitae)) PMID:29178646
